Organism: Homo sapiens
Source: ENCORI (starBase), predicted sites supported by Argonaute CLIP-seq

Targets (830):
BLMH, STEAP2, GPR176, PLA2G12A, UNKL, ENDOD1, SSR3, USP37, CCNJ, GGA3, CHM, BET1L, SUCLG2, POR, DYNLL2, NUAK2, FGF1, MROH7-TTC4, TM9SF4, XRCC6, FN1, EIF4B, CABLES1, CTIF, MED22,
LRP8, RPL15, ANK3, PPM1H, MRAS, SYT4, ETV5, GDE1, GPAT4, SLC39A13, ARID1A, UBE2D3, NR6A1, PYCR1, IGF1R, CCDC97, TMEM184B, RNF213, UBE2V2, PCSK6, QSOX1, GOLGA3, DENND11, ZBTB39, SULF2,
PAK1, CLCN5, DERL1, BTG2, PRPS2, STK4, NIPA1, STRADA, TCAF1, PTX3, LPP, MYO18A, RAB1B, FBN2, CTTNBP2NL, AC048338.1, ATG13, FAM219B, BACH1, ZBED10P, PTPN14, SUMO3, PMP2, SEPHS1, ABLIM1,
QPRT, SLC27A4, MBP, VLDLR, PIAS2, TAOK1, SLC2A4, ARL1, TMEM67, UNC13B, SEMA6A, ATP2B1, ZNF621, UBR4, CPLX2, MSANTD4, ANTXR1, LYPLA2, PLIN5, AC068946.2, PTPA, PIAS3, CTCF, CBL, PIEZO1,
PANK1, HEXIM1, ABL2, COX4I1, ERLIN2, RNF41, SPECC1L, CLSTN2, ZNF724, CCL2, ZNF805, ZDHHC7, TLCD5, ZMAT3, HELZ, NSD1, G3BP1, SEMA7A, TMEM135, GTPBP2, ANXA2, TBC1D16, ASXL1, KIAA1549L, CUEDC1,
GPATCH8, MMRN2, DOCK7, SLC16A6, SRSF2, TBL2, ALDH3A2, SLC6A11, SRSF6, SKI, CBX2, BTRC, NAV1, GRAMD1B, FAM177A1, FRAT1, HECTD4, KIDINS220, PDRG1, CLN8, TOM1L2, ZFYVE26, LAS1L, USP36, ZNF496,
ARIH2, MAPK1, MDM4, UVRAG, SOS1, ERFE, APBB2, SH3BP4, ZMIZ1, NUP98, FLNB, HRNR, CD44, NID1, SFT2D3, TSTD2, CRTC3, IMPDH1, HPCAL4, ACVR1B, CTNS, ABCG1, CRKL, MIMS2, PDIK1L,
TMEM121B, ABCA2, ZDHHC5, PRR14L, WIZ, NCR3LG1, CYB5B, LTBP3, SET, HOXC11, DHX30, RRM1, DBNL, RANBP10, KIF1B, DNAJB12, KMT2A, SF3A1, REPIN1, ELMO2, SYNM, STAM, BRD9, STX6, FOXO3,
P4HB, GRB10, VPS26C, ABLIM3, CEMIP, SLC38A7, DTX3L, LAMP2, SRRM4, SLC4A10, DVL2, NAA15, DGCR2, CERK, AC009879.3, FOXJ3, KIAA1549, CCND3, NLN, PPP4R1, FGFR3, CAMSAP1, PREX1, TCOF1, ARF3,
RBPJ, NR3C1, INSIG2, NEDD9, HMGCS1, IP6K2, BAIAP2, DDX5, CLEC16A, MDM2, UNC119B, RHOC, RASSF2, GAPVD1, RASD1, RGL1, NOVA2, ADGRD1, ATP1B2, ARID3B, MAP3K9, RARS1, NEDD4, CTSB, ANAPC5,
GNAS, LPL, NPLOC4, HMGCR, C1orf35, YOD1, TMX2, CHTF8, UCHL1, TBC1D24, HNRNPUL2, PLP2, KSR1, STK17A, OVCA2, ATF3, NUP58, ZNF717, TBC1D25, TEX261, ABTB1, PGK1, SH3D19, ARNT, DUSP7,
STK35, MSRB3, CXCR4, GHDC, PTRH1, PLEKHB2, HACE1, CELF1, BORCS6, COIL, PMM2, NXPH4, RIMKLB, TRIOBP, FAM13A, DESI1, SNX27, ZCCHC14, GRN, PYGB, SESTD1, KLHL21, FBN1, APTX, DCUN1D4,
PCDH9, FHL1, BMP2, TUBA1C, OXA1L, ZMYM3, AC106886.5, TTPAL, UHMK1, CDC73, PTPN11, POLR1E, EIF2AK2, RHBDF1, USP9X, NAA50, SMPD1, ADIPOR2, RGMA, HAPSTR1, MTX3, BAIAP3, FEN1, ZCCHC3, CNOT1,
ATG9A, TRIM4, PDCD1LG2, ATP1A2, PDXP, AVL9, AC007192.1, NTHL1, B4GALT1, ZHX3, AC069544.1, GUF1, FLNA, PHF20, DST, WDR6, LHFPL2, FBXO17, MXRA7, SORL1, TLCD3A, RRAS2, TMBIM1, MARCKSL1, RASA1,
SH3TC2, TGFBR3, BABAM2, ATG14, DUSP22, E4F1, SMC5, KCNH6, RNF157, EMC6, ZNF264, TXNIP, AJUBA, GINS3, SPTBN2, POLR1C, IPO9, PDGFB, RAP1B, ERO1A, RAPGEF2, ANKIB1, ZNF430, HHEX, NT5DC3,
ABI2, POLR3E, CPD, SHROOM4, TMEM127, BRPF3, PDZD2, ROBO1, AFF1, RPLP0, METRN, CNTNAP2, RGP1, NIPAL2, FKBP15, ILRUN, EIF1AD, AGO2, AC048338.2, MFN2, TNFAIP1, C6orf89, CKM, THBS1, OAS2,
ANKRD11, PYGL, KIAA1143, NF1, TNS3, SHANK3, ZDHHC21, MFAP3, ARHGEF2, FADS2, CCSER2, PLXND1, SEC62, MEF2C, FMC1-LUC7L2, RACK1, RPS6KA2, SDC2, TMEM238, KAT5, RETREG3, ATXN7L3B, SASH1, ZNF24, SCARB2,
AMMECR1L, PKN2, SERPING1, SUGP2, PEX26, TMED7-TICAM2, KPNA6, PHF13, ITGB5, AP000295.1, DDX3X, PPIF, PRDM1, MAP4K3, UACA, AL096711.2, ITPRID2, ATP8B2, ARAP3, MYPN, CYB561, RPS24, COASY, XRCC2, RTL10,
MCM2, TMEM268, SPECC1L-ADORA2A, MGA, GLE1, ESPL1, DERPC, XPNPEP3, IFNAR2, RTF2, SEPTIN9, TSPAN4, FMNL3, HMGN3, TMEM181, P3H4, CTDSPL2, CADPS2, INTS14, TRIM62, GJB1, CPSF6, CPLANE2, KCND3, PPP2R5C,
SERBP1, GRINA, PABPC3, ZKSCAN1, IL1R1, NADSYN1, RFFL, SLC7A1, HSPG2, ZNF526, SGPL1, ATG16L1, BOP1, TIMP2, TKT, TNS1, HMGA1, SLC23A2, XPO7, TANGO2, PPP1R12B, RSF1, ATPAF1, RAB3B, AKAP12,
SDC3, NDUFV1, MYCBP2, TRMT2A, UGCG, POFUT1, SATB1, EDEM3, DAPK1, FBXW7, IQSEC2, LRPAP1, GRHL2, MUC5B, RAB2B, NUP50, WDR11, ASH1L, ACVRL1, SPTLC2, TNRC6A, AP2A2, ZNF318, SLC6A15, EYA3,
NRF1, OTUD6B, XIRP2, COMMD5, ESRRA, CCPG1, BSN, EIF4E2, FOXP4, PPP6R3, AC046185.1, E2F2, MID1, ACAP2, EDF1, MGAT4A, DCTN4, ARL15, KMT2C, INTS6, GPR153, VAMP8, ABHD18, MTCH1, EPS8L2,
MAP7D2, TAL1, STXBP4, SERPINA3, NOVA1, MATR3, SYNJ2, SRCAP, VKORC1L1, CDK6, WASF2, RNF8, EIF2B4, TMEM201, RNF19A, DSTYK, BRI3BP, SCN2A, CRK, NALCN, SACK1G, SLFN5, LDLRAD3, SAFB2, MEX3C,
WSB2, ABCD1, MGAT1, RPL23A, CHRM3, PRKCA, MYO9B, LY6K, KCTD10, ACIN1, NFAT5, PRDM16, EPDR1, DIP2B, EIF4EBP2, CCDC50, SOX9, TRAK1, NCALD, TMEM63A, ESR1, DCTN5, GFOD1, PLAT, JADE2,
BCL9L, TIMCC, DOCK9, CCNA2, OGA, MMD, DDOST, BBC3, MON1B, CDC42BPA, DCAF7, LAPTM5, PEAK1, MAX, MTCL2, DYRK2, INTS10, ZFAND1, DAAM2, TNFRSF1B, FLYWCH1, MTFR1, DIABLO, UBE2H, KIAA0408,
CCDC85C, DMKN, C1orf116, PIK3R2, ZC3H12C, NEB, USP13, GPATCH2L, MRPL42, CAPRIN1, MYCT1, TNRC6C, PLEKHA1, ITCH, CORO1C, KLF12, ARNT2, TMEM132B, TUBA1A, IFNAR1, LPCAT4, TGFBR1, CSDE1, ARHGAP44, PPARA,
PLXNA1, STOML2, RNF152, SAMHD1, POGZ, ZNF512B, PLIN4, ENPP4, PANK2, PDE3A, YWHAZ, H2AZ2, ZNF436, RREB1, ALKBH5, TSC2, RRM2B, MLX, TICAM2, CNOT6L, CTDSPL, AR, NF2, FAM20B, FOXO1,
ARHGAP35, FUNDC2, FOXRED2, ZC3H7B, BLCAP, OSBPL2, GPR157, APMAP, ASB1, PANK3, SMPD4, RELT, EIF6, NEK6, PIK3R3, NR2F6, ZNF704, BCL2L13, DCAF10, ANGPTL2, JADE1, TRIB3, KLHL18, AC004223.3, GLCE,
RBMX, THRB, TUSC1, ATP6V0D1, CNBP, EPHB2, SLF2, MIER3, GMCL1, TMEM106B, PER2, DNAJC13, EXT1, NUCKS1, MPHOSPH9, BNIP3, BCAR1, RPS6KA3, MCL1, MACF1, EPG5, NFE2L1, CHST14, INF2, TMEM192,
ING5, PGM2, ZNF248, TNRC6B, RAB3C, MTMR4, PRRG1, ZRANB1, UBXN1, CNOT9, RUSC1, DMXL2, SEC24C, ZYG11B, CYP2R1, DPY19L1, AC011498.4, GIT2, SLC19A2, CRIM1, DNAL1, AKR1B1, ZNF254, LRP6, NUP43,
SLIT1, PKM, DDI2, FOSL2, VXN, SCLY, DLG1, KARS1, WDFY3, PCNX3, TUBG1, EDIL3, HPSE, OARD1, B3GLCT, LUC7L2, MDN1, NDUFA10, MAFG, PHAF1, NKAPD1, PAFAH2, EDARADD, CNTN2, PTTG1IP,
HMGA2, VMA21, PRPSAP2, SLC35B1, ZNF142, TBC1D12, AL049839.2, U2AF2, PRKAR1A, SDHA, CBX5, DDX3Y, PEX19, SH2B3, PRSS23, JAK1, HIP1, CCDC92, PAIP2B, SCN1B, ACTG1, GUSB, TMEM63C, TRIM65, SLC30A7,
SYT7, DPH1, DTNA, TIMM17A, ELAPOR1, TUBA1B, OAT, EIF5, Z83844.2, BICD1, ATXN1, SLC71A2, MAP2, NCAPH2, NCAPD2, CUX1, TTC4, SLC17A7, SLC66A2, ZNF160, C18orf54, TSPAN14, UQCRC1, MON2, ARL5B,
SIKE1, GAS1, DOC2A, DNAJC16, FAM53C

microRNA: hsa-miR-4701-5p
